Transcription factor: Erg (ETS transcription factor) (part 2 of 4)
Species: Mus musculus
Database: TFLink, small- and large-scale evidence

Targets, continued:
Edc4, Edem1, Edem2, Edem3, Edf1, Edil3, Ednra, Edrf1, Eea1, Eed, Eef1a1, Eef1akmt1, Eef1akmt2, Eef1akmt3, Eef1akmt4, Eef1b2, Eef1d, Eef1e1, Eef1g, Eef2, Eef2k, Eef2kmt, Eefsec, Eeig1, Eeig2,
Eepd1, Efcab11, Efcab12, Efcab14, Efcab3, Efcab5, Efcab7, Efcab9, Efcc1, Efemp2, Efhb, Efhc1, Efhd2, Efl1, Efna1, Efna3, Efna4, Efna5, Efnb1, Efnb2, Efr3a, Efr3b, Efs, Eftud2, Egf,
Egfl7, Egfr, Egln1, Egln2, Egln3, Egr1, Egr2, Egr3, Ehbp1, Ehbp1l1, Ehd1, Ehd2, Ehd3, Ehd4, Ehf, Ehhadh, Ehmt1, Ei24, Eid1, Eid2, Eid2b, Eif1, Eif1a, Eif1ad, Eif1ad16,
Eif1ax, Eif1b, Eif2a, Eif2ak1, Eif2ak2, Eif2ak3, Eif2ak4, Eif2b1, Eif2b2, Eif2b3, Eif2b4, Eif2b5, Eif2d, Eif2s1, Eif2s2, Eif2s3x, Eif2s3y, Eif3a, Eif3b, Eif3c, Eif3d, Eif3e, Eif3f, Eif3g, Eif3h,
Eif3i, Eif3j1, Eif3k, Eif3l, Eif3m, Eif4a1, Eif4a2, Eif4a3, Eif4b, Eif4e, Eif4e2, Eif4e3, Eif4ebp1, Eif4ebp2, Eif4ebp3, Eif4enif1, Eif4g1, Eif4g2, Eif4g3, Eif4h, Eif5, Eif5a, Eif5a2, Eif5b, Eif6,
Eipr1, Elac1, Elac2, Elane, Elapor1, Elapor2, Elavl1, Elavl2, Elavl4, Elf1, Elf2, Elf3, Elf4, Elfn1, Elk1, Elk3, Elk4, Ell, Ell2, Elmo1, Elmo2, Elmo3, Elmod2, Elmod3, Eln,
Eloa, Elob, Eloc, Elof1, Elovl1, Elovl2, Elovl3, Elovl4, Elovl5, Elovl6, Elovl7, Elp1, Elp2, Elp3, Elp4, Elp5, Elp6, Emb, Emc1, Emc10, Emc2, Emc3, Emc4, Emc6, Emc7,
Emc8, Emc9, Emcn, Emd, Eme1, Eme2, Emg1, Emid1, Emilin1, Emilin2, Eml1, Eml2, Eml3, Eml4, Eml5, Eml6, Emp1, Emp3, Emsy, Emx2, En1, En2, Enah, Enc1, Endou,
Endov, Eng, Engase, Enkd1, Enkur, Eno1, Eno2, Eno4, Enoph1, Enox2, Enpp1, Enpp3, Enpp4, Enpp5, Ensa, Enthd1, Entpd1, Entpd2, Entpd3, Entpd5, Entpd6, Entpd7, Entr1, Entrep1, Entrep3,
Eny2, Eogt, Eomes, Ep300, Ep400, Epas1, Epb41, Epb41l1, Epb41l2, Epb41l4a, Epb41l4b, Epb41l5, Epb42, Epc1, Epc2, Epcam, Epdr1, Epg5, Epha1, Epha2, Epha3, Epha5, Epha7, Ephb1, Ephb2,
Ephb3, Ephb4, Ephb6, Ephx2, Ephx4, Epm2a, Epm2aip1, Epn1, Epn2, Epn3, Epo, Epop, Epor, Eprs1, Eps15, Eps15l1, Eps8, Eps8l1, Eps8l2, Eral1, Erap1, Erbb2, Erbb3, Erbin, Erc1,
Erc2, Ercc1, Ercc2, Ercc3, Ercc4, Ercc5, Ercc6, Ercc6l, Ercc6l2, Ercc8, Ereg, Erfe, Erg, Erg28, Ergic1, Ergic2, Ergic3, Erh, Eri1, Eri2, Eri3, Erich1, Erich2, Erich4, Erlec1,
Erlin1, Erlin2, Erln, Ermap, Ermp1, Ern1, Ero1a, Ero1b, Erp29, Erp44, Esam, Esco1, Esco2, Esd, Esf1, Espl1, Espn, Espnl, Esr1, Esr2, Esrp1, Esrp2, Esrra, Esrrb, Ess2,
Esyt1, Esyt2, Esyt3, Etaa1, Etf1, Etfa, Etfb, Etfbkmt, Etfdh, Etfrf1, Etl4, Etnk1, Etnk2, Ets1, Ets2, Etv1, Etv3, Etv4, Etv5, Etv6, Eva1a, Eva1b, Eva1c, Evc2, Evi2a,
Evi2b, Evi5, Evi5l, Evl, Evpl, Ewsr1, Exd1, Exd2, Exo1, Exo5, Exoc1, Exoc2, Exoc3, Exoc3l, Exoc3l4, Exoc4, Exoc5, Exoc6, Exoc6b, Exoc7, Exoc8, Exog, Exosc1, Exosc10, Exosc3,
Exosc4, Exosc5, Exosc7, Exosc8, Exosc9, Ext1, Ext2, Extl1, Extl2, Extl3, Eya1, Eya2, Eya3, Eya4, Ezh1, Ezh2, Ezr, F10, F11r, F13a1, F2, F2r, F2rl1, F2rl2, F2rl3,
F8, F8a, Fa2h, Faah, Faap100, Faap20, Faap24, Fabp12, Fabp5, Fadd, Fads1, Fads2, Fads6, Faf1, Faf2, Fah, Fahd1, Fahd2a, Faim, Fam107a, Fam107b, Fam110a, Fam110b, Fam110c, Fam110d,
Fam111a, Fam114a1, Fam114a2, Fam117a, Fam117b, Fam120a, Fam120b, Fam120c, Fam124a, Fam124b, Fam131a, Fam131b, Fam133b, Fam13a, Fam13b, Fam13c, Fam149a, Fam149b, Fam151a, Fam151b, Fam161a, Fam161b, Fam162a, Fam163b, Fam168a,
Fam168b, Fam169a, Fam171a1, Fam171a2, Fam171b, Fam174a, Fam174b, Fam174c, Fam178b, Fam181b, Fam184a, Fam185a, Fam187b, Fam193a, Fam193b, Fam199x, Fam204a, Fam20a, Fam20b, Fam20c, Fam216a, Fam216b, Fam217b, Fam219a, Fam219b,
Fam220a, Fam221a, Fam221b, Fam222a, Fam222b, Fam227a, Fam227b, Fam229b, Fam234a, Fam234b, Fam241a, Fam241b, Fam24a, Fam32a, Fam3a, Fam3b, Fam3c, Fam3d, Fam43a, Fam50a, Fam50b, Fam53a, Fam53b, Fam53c, Fam72a,
Fam76a, Fam76b, Fam78a, Fam78b, Fam81a, Fam89a, Fam89b, Fam8a1, Fam90a1b, Fam91a1, Fam98a, Fam98b, Fam98c, Fan1, Fanca, Fancb, Fancc, Fancd2, Fance, Fancf, Fancg, Fanci, Fancl, Fancm, Fank1,
Far1, Farp1, Farp2, Fars2, Farsa, Farsb, Fas, Fasn, Fastk, Fastkd1, Fastkd2, Fastkd3, Fastkd5, Fat1, Fate1, Fau, Faxc, Fbf1, Fbh1, Fbl, Fblim1, Fbln2, Fbln7, Fbn1, Fbp1,
Fbp2, Fbrsl1, Fbxl12, Fbxl13, Fbxl14, Fbxl16, Fbxl17, Fbxl18, Fbxl19, Fbxl2, Fbxl20, Fbxl21, Fbxl3, Fbxl4, Fbxl5, Fbxl6, Fbxl7, Fbxl8, Fbxl9, Fbxo10, Fbxo11, Fbxo16, Fbxo17, Fbxo2, Fbxo21,
Fbxo22, Fbxo24, Fbxo25, Fbxo27, Fbxo28, Fbxo3, Fbxo30, Fbxo31, Fbxo32, Fbxo33, Fbxo34, Fbxo36, Fbxo38, Fbxo4, Fbxo40, Fbxo42, Fbxo43, Fbxo44, Fbxo45, Fbxo46, Fbxo47, Fbxo48, Fbxo5, Fbxo6, Fbxo7,
Fbxo8, Fbxo9, Fbxw10, Fbxw11, Fbxw17, Fbxw2, Fbxw4, Fbxw5, Fbxw7, Fbxw8, Fbxw9, Fcer1a, Fcer1g, Fcer2a, Fcf1, Fcgbp, Fcgbpl1, Fcgr1, Fcgr2b, Fcgr3, Fcgr4, Fcgrt, Fcho1, Fcho2, Fchsd1,
Fchsd2, Fcmr, Fcna, Fcnb, Fcor, Fcrl1, Fcrl2, Fcsk, Fdft1, Fdps, Fdx1, Fdx2, Fdxacb1, Fdxr, Fech, Fem1a, Fem1al, Fem1b, Fem1c, Fen1, Fer1l5, Fermt1, Fermt2, Fermt3, Ferry3,
Fes, Fetub, Fev, Fez1, Fez2, Ffar4, Fgd1, Fgd2, Fgd3, Fgd4, Fgd5, Fgd6, Fgf1, Fgf10, Fgf13, Fgf15, Fgf16, Fgf18, Fgf20, Fgf22, Fgf3, Fgf9, Fgfbp1, Fgfr1, Fgfr1op2,
Fgfr2, Fgfr3, Fgfrl1, Fggy, Fgl1, Fgl2, Fgr, Fh1, Fhad1, Fhdc1, Fhip1b, Fhip2a, Fhip2b, Fhit, Fhl2, Fhl3, Fhl4, Fhod1, Fhod3, Fibp, Ficd, Fig4, Fignl1, Filip1, Filip1l,
Fimp1, Fip1l1, Fis1, Fitm2, Fiz1, Fkbp10, Fkbp14, Fkbp15, Fkbp1a, Fkbp1b, Fkbp2, Fkbp3, Fkbp4, Fkbp5, Fkbp7, Fkbp8, Fkbp9, Fkbpl, Fktn, Flacc1, Flad1, Flcn, Fli1, Flii, Flna,
Flnb, Flot1, Flot2, Flrt2, Flrt3, Flt1, Flt3l, Flt4, Flvcr1, Flvcr2, Flywch1, Flywch2, Fmc1, Fmn1, Fmnl1, Fmnl3, Fmo1, Fmo2, Fmo5, Fmr1, Fn3k, Fn3krp, Fnbp1, Fnbp1l, Fnbp4,
Fndc1, Fndc10, Fndc11, Fndc3a, Fndc3b, Fndc3c1, Fndc4, Fndc7, Fnip1, Fnip2, Fnta, Fntb, Focad, Folr1, Fos, Fosb, Fosl1, Fosl2, Foxa1, Foxa2, Foxa3, Foxc1, Foxd2, Foxf1, Foxj2,
Foxj3, Foxk1, Foxk2, Foxm1, Foxn2, Foxn3, Foxo1, Foxo3, Foxo4, Foxo6, Foxp1, Foxp2, Foxp4, Foxq1, Foxred1, Foxred2, Foxs1, Fpgs, Fpgt, Fra10ac1, Frat1, Frat2, Frg1, Frg2f1, Frk,
Frmd4a, Frmd4b, Frmd5, Frmd6, Frmd8, Frmpd1, Frrs1, Frrs1l, Frs2, Frs3, Fry, Fryl, Frzb, Fsbp, Fscn1, Fscn3, Fst, Fstl3, Fstl5, Fth1, Ftl1, Fto, Ftsj1, Ftsj3, Fubp1,
Fubp3, Fuca1, Fuca2, Fundc1, Fundc2, Fuom, Furin, Fus, Fut1, Fut10, Fut2, Fut4, Fut7, Fut8, Fuz, Fv1, Fxn, Fxr1, Fxr2, Fxyd3, Fxyd5, Fxyd6, Fyb2, Fyco1, Fyn,
Fyttd1, Fzd1, Fzd2, Fzd3, Fzd4, Fzd5, Fzd6, Fzd7, Fzd8, Fzd9, Fzr1, G2e3, G3bp1, G3bp2, G430095P16Rik, G6pc3, G6pdx, Gaa, Gab1, Gab2, Gab3, Gabarap, Gabarapl2, Gabbr1, Gabpa,
Gabpb1, Gabpb2, Gabrp, Gad2, Gadd45a, Gadd45b, Gadd45g, Gak, Gal, Gal3st4, Galc, Gale, Galk1, Galk2, Galns, Galnt1, Galnt10, Galnt11, Galnt12, Galnt15, Galnt18, Galnt2, Galnt3, Galnt4, Galnt5,
Galnt6, Galnt7, Galnt9, Galntl5, Galr2, Galr3, Galt, Gamt, Gan, Ganab, Ganc, Gapdh, Gapt, Gapvd1, Gar1, Garem1, Garem2, Garin1b, Garin5a, Garnl3, Garre1, Gars1, Gart, Gas1, Gas2,
Gas2l1, Gas2l3, Gas6, Gas7, Gask1b, Gata1, Gata2, Gata3, Gata3os, Gata3un, Gatad1, Gatad2a, Gatad2b, Gatb, Gatc, Gatd1, Gatd3a, Gatm, Gba1, Gba2, Gbe1, Gbf1, Gbp10, Gbp11, Gbp4,
Gbp5, Gbp6, Gbp7, Gbp8, Gbp9, Gbx1, Gca, Gcat, Gcc1, Gcc2, Gcdh, Gcfc2, Gcgr, Gch1, Gchfr, Gck, Gclc, Gclm, Gcn1, Gcnt1, Gcnt2, Gcnt4, Gcsh, Gda, Gdap1,
Gdap1l1, Gdap2, Gde1, Gdf11, Gdf6, Gdf9, Gdi1, Gdi2, Gdpd1, Gdpd5, Gdpgp1, Gem, Gemin2, Gemin4, Gemin6, Gemin7, Gemin8, Gen1, Get1, Get3, Get4, Gfap, Gfer, Gfi1b, Gfm1,
Gfm2, Gfod1, Gfod2, Gfpt1, Gfpt2, Gfra1, Gfus, Gga1, Gga3, Ggact, Ggct, Ggcx, Ggh, Ggn, Ggnbp1, Ggnbp2, Ggps1, Ggt1, Ggt5, Ggt6, Ggt7, Ggta1, Ghdc, Ghitm, Ghr,
Gid4, Gid8, Gigyf2, Gimap1, Gimap4, Gimap5, Gimap6, Gimap8, Gimap9, Gin1, Ginm1, Gins1, Gins2, Gins3, Gins4, Gipc1, Gipc2, Gipc3, Git1, Git2, Gja1, Gja4, Gjb1, Gjb3, Gjb4,
Gjc1, Gjc2, Gk, Gk5, Gkap1, Gla, Glb1, Glb1l, Glb1l2, Glb1l3, Glcci1, Glce, Gle1, Glg1, Gli1, Gli3, Glipr1, Glipr2, Glis1, Glis2, Glis3, Glmn, Glmp, Glo1, Glod4,
Glp1r, Glra1, Glrp1, Glrx, Glrx2, Glrx3, Glrx5, Gls, Gls2, Glt28d2, Glt6d2, Glt8d1, Glt8d2, Gltp, Glud1, Glul, Glyat, Glyr1, Gm10160, Gm10190, Gm10300, Gm10306, Gm10309, Gm10337, Gm10382,
Gm10384, Gm10392, Gm10447, Gm10521, Gm10549, Gm10642, Gm10643, Gm10644, Gm10699, Gm10715, Gm10717, Gm10719, Gm10720, Gm10722, Gm10762, Gm10778, Gm10797, Gm10800, Gm10840, Gm10912, Gm10941, Gm10961, Gm10964, Gm11042, Gm1110,
Gm11110, Gm11146, Gm11168, Gm11175, Gm11541, Gm11992, Gm12185, Gm12258, Gm13090, Gm13889, Gm14548, Gm15446, Gm15557, Gm16253, Gm17545, Gm17571, Gm19426, Gm19684, Gm20390, Gm20403, Gm20422, Gm20431, Gm20441, Gm20449, Gm20458,
Gm20479, Gm20503, Gm20517, Gm20518, Gm20521, Gm20532, Gm20661, Gm20695, Gm20696, Gm20708, Gm20715, Gm21738, Gm21905, Gm21974, Gm21981, Gm21983, Gm21985, Gm21992, Gm26596, Gm266, Gm26620, Gm26920, Gm26938, Gm26965, Gm27021,
Gm27029, Gm28036, Gm28041, Gm28042, Gm28043, Gm28044, Gm28047, Gm28051, Gm28308, Gm28557, Gm28778, Gm29094, Gm29394, Gm29427, Gm29609, Gm2a, Gm3336, Gm3468, Gm3604, Gm3625, Gm37240, Gm37988, Gm38303, Gm42674, Gm42688,
Gm42791, Gm42878, Gm42957, Gm43302, Gm43552, Gm43720, Gm43738, Gm44503, Gm4861, Gm49342, Gm49486, Gm49948, Gm5111, Gm5113, Gm5148, Gm527, Gm5444, Gm5447, Gm5464, Gm5468, Gm5475, Gm5617, Gm6034, Gm6569, Gm6658,
Gm7008, Gm7489, Gm8113, Gm8206, Gm826, Gm973, Gm9776, Gm9903, Gm9922, Gm9925, Gm9945, Gm9949, Gm9955, Gm9958, Gm9978, Gm9996, Gmcl1, Gmds, Gmeb1, Gmeb2, Gmfb, Gmfg, Gmip, Gmnn, Gmppa,
Gmppb, Gmpr, Gmpr2, Gmps, Gna11, Gna12, Gna13, Gna14, Gna15, Gnai1, Gnai2, Gnai3, Gnao1, Gnaq, Gnas, Gnat1, Gnaz, Gnb1, Gnb2, Gnb3, Gnb4, Gne, Gng10, Gng11, Gng12,
Gng2, Gng4, Gng5, Gng7, Gngt2, Gnl1, Gnl2, Gnl3, Gnl3l, Gnpat, Gnpda1, Gnpda2, Gnpnat1, Gnptab, Gnptg, Gns, Golga1, Golga2, Golga3, Golga4, Golga5, Golga7, Golgb1, Golim4, Golm1,
Golm2, Golph3, Golph3l, Golt1b, Gon4l, Gon7, Gopc, Gorab, Gorasp1, Gorasp2, Gosr1, Gosr2, Got1, Got2, Gp5, Gp9, Gpa33, Gpaa1, Gpalpp1, Gpam, Gpank1, Gpat2, Gpat3, Gpat4, Gpatch1,
Gpatch11, Gpatch2, Gpatch2l, Gpatch3, Gpatch4, Gpatch8, Gpbp1, Gpbp1l1, Gpc1, Gpc2, Gpc4, Gpc5, Gpc6, Gpcpd1, Gpd1l, Gpd2, Gphn, Gphr, Gpi1, Gpihbp1, Gpkow, Gpld1, Gpn2, Gpn3, Gpr107,
Gpr108, Gpr119, Gpr12, Gpr132, Gpr135, Gpr137, Gpr137b, Gpr137c, Gpr142, Gpr146, Gpr150, Gpr153, Gpr155, Gpr156, Gpr15lg, Gpr160, Gpr162, Gpr174, Gpr176, Gpr18, Gpr180, Gpr183, Gpr19, Gpr25, Gpr3,
Gpr34, Gpr35, Gpr39, Gpr4, Gpr45, Gpr55, Gpr63, Gpr65, Gpr68, Gpr75, Gpr84, Gpr85, Gprasp1, Gprasp2, Gprasp3, Gprc5a, Gprc5b, Gprc5c, Gprc6a, Gprin1, Gprin3, Gps1, Gps2, Gpsm1, Gpsm2,
Gpsm3, Gpt2, Gpx1, Gpx3, Gpx4, Gpx7, Gpx8, Gramd1a, Gramd1b, Gramd1c, Gramd2a, Gramd2b, Gramd4, Grap, Grb10, Grb2, Grb7, Grcc10, Greb1, Greb1l, Grem2, Grhl1, Grhl2, Grhl3, Grhpr,
Grid2ip, Grik3, Grik4, Grin1, Grin2c, Grin2d, Grin3a, Grin3b, Grina, Grip1, Gripap1, Grk2, Grk3, Grk4, Grk5, Grk6, Grm8, Grn, Grpel1, Grpel2, Grsf1, Grtp1, Grwd1, Gsap, Gsdma2,
Gsdmd, Gsdme, Gse1, Gsg1l, Gsk3a, Gsk3b, Gskip, Gsn, Gspt1, Gspt2, Gsr, Gss, Gsta2, Gsta4, Gstcd, Gstk1, Gstm1, Gstm2, Gstm4, Gstm5, Gstm6, Gstm7, Gsto1, Gsto2, Gstp1,
Gstp2, Gstp3, Gstt1, Gstt3, Gstz1, Gsx1, Gtf2a1, Gtf2a2, Gtf2b, Gtf2e1, Gtf2e2, Gtf2f1, Gtf2f2, Gtf2h1, Gtf2h2, Gtf2h3, Gtf2h4, Gtf2h5, Gtf2i, Gtf2ird1, Gtf2ird2, Gtf3a, Gtf3c1, Gtf3c2, Gtf3c3,
Gtf3c4, Gtf3c5, Gtf3c6, Gtpbp1, Gtpbp10, Gtpbp2, Gtpbp3, Gtpbp4, Gtpbp6, Gtpbp8, Gtse1, Gtsf1, Guca2a, Gucd1, Gucy2c, Guf1, Guk1, Gulp1, Gusb, Gvin1, Gxylt1, Gyg1, Gypa, Gypc, Gys1,
Gzf1, Gzmc, Gzme, H13, H1f2, H1f4, H2-D1, H2-DMb2, H2-K1, H2-M3, H2-T10, H2-T13, H2-T22, H2-T23, H2-T24, H2ac11, H2ac13, H2ac15, H2ac18, H2ac20, H2ac21, H2ac22, H2ac23, H2ac25, H2ac4,
H2ac6, H2ac7, H2ac8, H2aj, H2ax, H2az1, H2az2, H2bc14, H2bc18, H2bc21, H2bc3, H2bc4, H2bc7, H2bc9, H3-3a, H3c1, H3c2, H4c1, H60b, H6pd, Habp4, Hacd1, Hacd2, Hacd3, Hacd4,
Hace1, Hacl1, Hacl2, Hadh, Hadha, Hadhb, Hagh, Haghl, Hand1, Hap1, Hapln1, Hapln3, Hapln4, Harbi1, Hars1, Hars2, Has3, Haspin, Hat1, Haus1, Haus2, Haus3, Haus4, Haus5, Haus6,
Haus8, Havcr1, Havcr2, Hax1, Hbegf, Hbp1, Hbq1b, Hbs1l, Hc, Hcar1, Hcar2, Hccs, Hcfc1, Hcfc1r1, Hcfc2, Hcls1, Hcn1, Hcn3, Hcn4, Hcrtr1, Hcst, Hdac1, Hdac10, Hdac11, Hdac4,
Hdac5, Hdac6, Hdac7, Hdc, Hddc2, Hddc3, Hdgf, Hdgfl2, Hdgfl3, Hdhd2, Hdhd3, Hdlbp, Heatr1, Heatr3, Heatr5a, Heatr5b, Heatr6, Hebp1, Hebp2, Heca, Hectd1, Hectd2, Hectd3, Hectd4, Hecw2,
Heg1, Helb, Hells, Helq, Helz, Helz2, Hemgn, Hemk1, Hemk2, Hepacam2, Heph, Hephl1, Herc1, Herc2, Herc3, Herc4, Herc6, Herpud1, Herpud2, Hes1, Hes2, Hes6, Hexa, Hexb, Hexd,
Hexim1, Hexim2, Hey2, Heyl, Hfe, Hfm1, Hgd, Hgf, Hgfac, Hgh1, Hgs, Hgsnat, Hhat, Hhatl, Hhex, Hhip, Hhipl2, Hhla1, Hibadh, Hibch, Hic1, Hic2, Hid1, Hif1a, Hif1an,
Hif3a, Higd1a, Hikeshi, Hilpda, Hinfp, Hint1, Hint2, Hint3, Hip1, Hip1r, Hipk1, Hipk2, Hipk3, Hipk4, Hira, Hirip3, Hist1h2ap, Hivep1, Hivep2, Hivep3, Hjurp, Hk1, Hk2, Hk3, Hlf,
Hltf, Hlx, Hmbox1, Hmbs, Hmces, Hmcn1, Hmcn2, Hmg20a, Hmg20b, Hmga2, Hmgb1, Hmgb2, Hmgb3, Hmgcl, Hmgcr, Hmgcs1, Hmgn1, Hmgn2, Hmgn3, Hmgn5, Hmgxb3, Hmgxb4, Hmmr, Hmox1, Hmox2,
Hmx2, Hmx3, Hnf1b, Hnrnpa0, Hnrnpa1, Hnrnpa2b1, Hnrnpa3, Hnrnpab, Hnrnpc, Hnrnpd, Hnrnpdl, Hnrnpf, Hnrnph1, Hnrnph2, Hnrnph3, Hnrnpk, Hnrnpl, Hnrnpll, Hnrnpm, Hnrnpr, Hnrnpu, Hnrnpul1, Hnrnpul2, Hoga1, Homer1,
Homer2, Homer3, Homez, Hook1, Hook2, Hook3, Hopx, Hormad1, Hormad2, Hoxa1, Hoxa10, Hoxa11, Hoxa3, Hoxa4, Hoxa6, Hoxa7, Hoxa9, Hoxb1, Hoxb13, Hoxb6, Hoxb7, Hoxb8, Hoxb9, Hoxc10, Hoxc5,
Hoxc9, Hoxd13, Hoxd4, Hoxd8, Hoxd9, Hp, Hp1bp3, Hpcal1, Hpdl, Hpf1, Hpgd, Hpn, Hprt1, Hps1, Hps3, Hps4, Hps5, Hps6, Hr, Hras, Hrct1, Hrh1, Hrh2, Hrh3, Hrob,
Hs1bp3, Hs2st1, Hs3st1, Hs3st3a1, Hs3st3b1, Hs3st6, Hs6st1, Hs6st2, Hsbp1, Hscb, Hsd11b1, Hsd17b10, Hsd17b11, Hsd17b12, Hsd17b14, Hsd17b4, Hsd17b7, Hsd17b8, Hsd3b7, Hsdl1, Hsdl2, Hsf1, Hsf2, Hsf2bp, Hsf3,
Hsf4, Hsh2d, Hsp90aa1, Hsp90ab1, Hsp90b1, Hspa12b, Hspa13, Hspa14, Hspa1a, Hspa1l, Hspa2, Hspa4, Hspa4l, Hspa5, Hspa8, Hspa9, Hspb1, Hspb2, Hspb6, Hspb7, Hspb9, Hspbap1, Hspbp1, Hspd1, Hspe1,
Hspg2, Hsph1, Htatip2, Htatsf1, Htr1b, Htr3a, Htr5b, Htra1, Htra2, Hus1, Hus1b, Huwe1, Hvcn1, Hyal1, Hyal2, Hyal3, Hycc1, Hycc2, Hyi, Hykk, Hyls1, Hyou1, Hypk, Iah1, Iars1,
Iars2, Iba57, Ibtk, Ica1, Ica1l, Icam1, Icam2, Icam5, Ice1, Ice2, Icmt, Icos, Icosl, Id1, Id2, Id3, Id4, Ide, Idh1, Idh2, Idh3a, Idh3b, Idh3g, Idi1, Idnk,
Ido1, Ido2, Ids, Idua, Ier2, Ier3, Ier3ip1, Ier5, Ier5l, Iffo1, Iffo2, Ifi202b, Ifi204, Ifi209, Ifi211, Ifi27, Ifi27l2a, Ifi27l2b, Ifi30, Ifi35, Ifi47, Ifih1, Ifit1bl1, Ifit2, Ifit3,
Ifitm10, Ifitm2, Ifitm3, Ifitm5, Ifitm6, Ifitm7, Ifnar1, Ifnar2, Ifngr1, Ifngr2, Ifnk, Ifnlr1, Ifrd1, Ifrd2, Ift122, Ift140, Ift172, Ift20, Ift22, Ift25, Ift27, Ift38, Ift43, Ift46, Ift52,
Ift54, Ift56, Ift57, Ift70a1, Ift70a2, Ift70b, Ift74, Ift80, Ift81, Ift88, Iftap, Igbp1, Igdcc3, Igf1, Igf1r, Igf2, Igf2bp2, Igf2bp3, Igf2r, Igfbp4, Igfbp7, Igfn1, Ighm, Ighmbp2, Ighv1-67,
Ighv14-2, Igkv10-95, Igkv2-112, Igll1, Igsf11, Igsf3, Igsf5, Igsf6, Igsf8, Igsf9, Igsf9b, Ik, Ikbip, Ikbkb, Ikbke, Ikbkg, Ikzf2, Ikzf3, Ikzf4, Ikzf5, Il10ra, Il10rb, Il11ra1, Il12a, Il12b,
Il12rb2, Il13ra1, Il13ra2, Il15, Il15ra, Il16, Il17d, Il17rb, Il17rd, Il17re, Il18bp, Il18r1, Il18rap, Il1a, Il1b, Il1r1, Il1r2, Il1rap, Il1rl1, Il1rl2, Il1rn, Il20rb, Il21r, Il22ra1, Il23a,
Il24, Il27, Il27ra, Il2rg, Il33, Il34, Il3ra, Il4, Il4i1, Il4ra, Il6, Il6ra, Il6st, Il7, Il7r, Il9r, Ildr1, Ildr2, Ilf2, Ilf3, Ilk, Ilkap, Ilrun, Immp1l, Immp2l,
Immt, Imp3, Imp4, Impa1, Impa2, Impact, Impdh1, Impdh2, Inafm1, Inafm2, Inava, Incenp, Inf2, Ing1, Ing2, Ing3, Ing4, Ing5, Inhba, Inhbb, Inhca, Inip, Inka1, Inka2, Inmt,
Ino80, Ino80b, Ino80c, Ino80d, Ino80e, Inpp1, Inpp4a, Inpp4b, Inpp5a, Inpp5b, Inpp5d, Inpp5e, Inpp5f, Inpp5k, Inppl1, Insig1, Insig2, Insl6, Insr, Insrr, Insyn1, Ints1, Ints10, Ints11, Ints12,
Ints13, Ints14, Ints2, Ints3, Ints4, Ints5, Ints6, Ints6l, Ints7, Ints8, Ints9, Intu, Invs, Ip6k1, Ip6k2, Ipcef1, Ipmk, Ipo11, Ipo13, Ipo4, Ipo5, Ipo7, Ipo8, Ipo9, Ipp,
Ippk, Iqank1, Iqcb1, Iqcc, Iqce, Iqcg, Iqch, Iqck, Iqgap1, Iqgap2, Iqgap3, Iqsec1, Iqsec2, Iqub, Irag1, Irag2, Irak1, Irak2, Irak3, Irak4, Ireb2, Irf1, Irf2, Irf2bp1, Irf2bp2,
Irf2bpl, Irf3, Irf5, Irf6, Irf7, Irf8, Irf9, Irgm1, Irgq, Irs1, Irs2, Irs3, Irx2, Irx3, Irx5, Irx6, Isca1, Isca2, Iscu, Isg15, Isg20, Isg20l2, Isl2, Islr2, Ism2,
Isoc1, Isoc2a, Isoc2b, Ist1, Isy1, Isyna1, Itch, Itfg1, Itfg2, Itga1, Itga2, Itga2b, Itga3, Itga4, Itga5, Itga6, Itga8, Itga9, Itgal, Itgam, Itgav, Itgb1, Itgb1bp1, Itgb2, Itgb3,
Itgb3bp, Itgb4, Itgb5, Itgb6, Itgb7, Itgbl1, Itih5, Itk, Itln1, Itm2b, Itm2c, Itpa, Itpk1, Itpkb, Itpkc, Itpr1, Itpr2, Itpr3, Itprid2, Itprip, Itpripl1, Itpripl2, Itsn1, Itsn2, Ivd,
Ivl, Ivns1abp, Iws1, Izumo1, Izumo4, Jade1, Jade2, Jade3, Jag1, Jagn1, Jak1, Jak2, Jak3, Jakmip1, Jakmip2, Jakmip3, Jam2, Jam3, Jaml, Jarid2, Jazf1, Jcad, Jdp2, Jkamp, Jmjd1c,
Jmjd4, Jmjd6, Jmjd7, Jmjd8, Jmy, Josd1, Josd2, Jph1, Jpt1, Jpt2, Jrk, Jrkl, Jtb, Jun, Junb, Jup, Kalrn, Kank1, Kank2, Kank4, Kansl1, Kansl1l, Kansl2, Kansl3, Kantr,
Kars1, Kash5, Kat14, Kat2a, Kat2b, Kat5, Kat6a, Kat6b, Kat7, Kat8, Katna1, Katnal1, Katnb1, Katnbl1, Katnip, Kazald1, Kazn, Kbtbd11, Kbtbd12, Kbtbd2, Kbtbd3, Kbtbd4, Kbtbd6, Kbtbd7, Kbtbd8,
Kcmf1, Kcna10, Kcna2, Kcna3, Kcna7, Kcnab1, Kcnab2, Kcnab3, Kcnb1, Kcnc1, Kcnc2, Kcnc3, Kcne3, Kcng1, Kcng2, Kcng3, Kcng4, Kcnh1, Kcnh2, Kcnh3, Kcnh4, Kcnh6, Kcnip3, Kcnj10, Kcnj11,
Kcnj2, Kcnj4, Kcnk12, Kcnk2, Kcnk3, Kcnk5, Kcnk6, Kcnmb4, Kcnn2, Kcnn4, Kcnq1, Kcnq4, Kcnq5, Kcns1, Kcns2, Kcnt1, Kcnu1, Kcp, Kctd1, Kctd10, Kctd11, Kctd12, Kctd13, Kctd14, Kctd15,
Kctd17, Kctd18, Kctd19, Kctd2, Kctd20, Kctd21, Kctd3, Kctd5, Kctd6, Kctd7, Kctd9, Kdelr1, Kdelr2, Kdelr3, Kdf1, Kdg4, Kdm1a, Kdm1b, Kdm2b, Kdm3a, Kdm3b, Kdm4a, Kdm4b, Kdm4c, Kdm4d,
Kdm5a, Kdm5b, Kdm5c, Kdm6a, Kdm6b, Kdm7a, Kdm8, Kdr, Kdsr, Keap1, Khdc4, Khdrbs1, Khdrbs3, Khk, Khnyn, Khsrp, Kiaa0100, Kiaa0895, Kiaa1522, Kidins220, Kif11, Kif13a, Kif13b, Kif14, Kif15,
Kif16b, Kif17, Kif18a, Kif18b, Kif19a, Kif20a, Kif20b, Kif21a, Kif21b, Kif22, Kif23, Kif24, Kif26a, Kif26b, Kif2a, Kif2c, Kif3a, Kif3b, Kif3c, Kif4, Kif5b, Kif6, Kif7, Kif9, Kifap3,
Kifbp, Kifc1, Kifc2, Kifc3, Kifc5b, Kin, Kirrel3, Kiss1r, Kit, Kitl, Kiz, Klc1, Klc2, Klc3, Klc4, Klf10, Klf11, Klf13, Klf15, Klf16, Klf2, Klf3, Klf4, Klf5, Klf7,
Klf9, Klhdc1, Klhdc10, Klhdc2, Klhdc3, Klhdc4, Klhdc7a, Klhdc8a, Klhdc8b, Klhl1, Klhl10, Klhl11, Klhl12, Klhl15, Klhl17, Klhl18, Klhl2, Klhl20, Klhl21, Klhl22, Klhl23, Klhl24, Klhl25, Klhl26, Klhl28,
Klhl32, Klhl33, Klhl35, Klhl36, Klhl42, Klhl6, Klhl7, Klhl8, Klhl9, Klk8, Klra1, Klra17, Klra2, Klra5, Klrd1, Klrk1, Kmt2a, Kmt2b, Kmt2d, Kmt2e, Kmt5a, Kmt5b, Kmt5c, Knl1, Knop1,
Knstrn, Kntc1, Kpna1, Kpna2, Kpna3, Kpna4, Kpna6, Kpna7, Kpnb1, Kptn, Krabd3, Kras, Krcc1, Kremen1, Kri1, Krit1, Krr1, Krt18, Krt19, Krt23, Krt4, Krt7, Krt8, Krt80, Krt83,
Krt90, Krtap10-33, Krtap17-1, Krtap2-20, Krtap24-1, Krtap4-25, Krtap5-1, Krtap5-4, Krtap5-5, Krtcap2, Ksr1, Ksr2, Kti12, Ktn1, Kxd1, Ky, Kyat1, Kyat3, L1cam, L2hgdh, L3hypdh, L3mbtl1, L3mbtl2, L3mbtl3, Lacc1,
Lactb, Lactb2, Lad1, Lag3, Lage3, Lair1, Lalba, Lama3, Lama4, Lama5, Lamb1, Lamb2, Lamb3, Lamc1, Lamc2, Lamp1, Lamp2, Lamtor1, Lamtor2, Lamtor3, Lamtor4, Lamtor5, Lancl1, Lancl2, Lao1,
Lap3, Laptm4a, Laptm4b, Laptm5, Large1, Large2, Larp1, Larp1b, Larp4, Larp4b, Larp7, Lars1, Lars2, Las1l, Lasp1, Lat, Lat2, Lats1, Lats2, Lax1, Lbh, Lbhd1, Lbp, Lbr, Lbx1,
Lca5, Lcat, Lce6a, Lck, Lclat1, Lcmt1, Lcmt2, Lcn2, Lcn6, Lcor, Lcorl, Lcp1, Lcp2, Lct, Ldaf1, Ldah, Ldb1, Ldb2, Ldha, Ldhd, Ldlr, Ldlrad3, Ldlrad4, Ldlrap1, Leap2,
Lef1, Lefty1, Lekr1, Lemd1, Lemd2, Lemd3, Leng1, Leng8, Leng9, Leo1, Lep, Leprot, Leprotl1, Letm1, Letm2, Letmd1, Lfng, Lgals1, Lgals12, Lgals2, Lgals3, Lgals3bp, Lgals7, Lgals8, Lgals9,
Lgalsl, Lgi1, Lgi3, Lgi4, Lgmn, Lgr4, Lhfpl2, Lhfpl6, Lhfpl7, Lhpp, Lhx1, Lhx2, Lhx3, Lhx4, Lhx6, Lias, Liat1, Lif, Lifr, Lig1, Lig3, Lig4, Lilra6, Lilrb4a, Lilrb4b,
Lima1, Limd1, Limd2, Limk1, Limk2, Lims1, Lims2, Lin28a, Lin37, Lin52, Lin54, Lin7b, Lin7c, Lin9, Lingo1, Lingo3, Lins1, Lipa, Lipe, Liph, Lipm, Lipn, Lipt1, Lipt2, Litaf,
Lix1, Lix1l, Llgl1, Llgl2, Llph, Lman1, Lman1l, Lman2, Lmbr1, Lmbr1l, Lmbrd1, Lmbrd2, Lmcd1, Lmf1, Lmf2, Lmln, Lmna, Lmnb1, Lmnb2, Lmo1, Lmo2, Lmo4, Lmo7, Lmtk2, Lmtk3,
Lnpep, Lnpk, Lnx1, Lnx2, Lonp1, Lonp2, Loxl3, Loxl4, Lpar1, Lpar2, Lpar3, Lpar5, Lpar6, Lpcat1, Lpcat2, Lpcat3, Lpcat4, Lpgat1, Lpin1, Lpin2, Lpin3, Lpo, Lpp, Lpxn, Lratd1,
Lratd2, Lrba, Lrch1, Lrch3, Lrch4, Lrcol1, Lrfn1, Lrfn4, Lrfn5, Lrg1, Lrguk, Lrif1, Lrig1, Lrig2, Lrig3, Lrit3, Lrmda, Lrp1, Lrp10, Lrp11, Lrp12, Lrp2, Lrp2bp, Lrp3, Lrp4,
Lrp5, Lrp6, Lrp8, Lrpap1, Lrpprc, Lrr1, Lrrc1, Lrrc14, Lrrc18, Lrrc20, Lrrc23, Lrrc24, Lrrc25, Lrrc27, Lrrc28, Lrrc32, Lrrc36, Lrrc4, Lrrc40, Lrrc41, Lrrc42, Lrrc45, Lrrc46, Lrrc47, Lrrc49,
Lrrc51, Lrrc56, Lrrc57, Lrrc58, Lrrc59, Lrrc61, Lrrc63, Lrrc66, Lrrc73, Lrrc74b, Lrrc75a, Lrrc75b, Lrrc8a, Lrrc8b, Lrrc8c, Lrrc8d, Lrrc8e, Lrrc9, Lrrcc1, Lrrfip1, Lrrfip2, Lrriq3, Lrrk1, Lrrk2, Lrrn3,
Lrrn4cl, Lrsam1, Lrwd1, Lsamp, Lsg1, Lsm1, Lsm10, Lsm11, Lsm12, Lsm14a, Lsm14b, Lsm2, Lsm3, Lsm4, Lsm5, Lsm6, Lsm7, Lsm8, Lsmem1, Lsp1, Lsr, Lss, Lst1, Lta4h, Ltb,
Ltb4r1, Ltbp1, Ltbp2, Ltbr, Ltc4s, Ltf, Ltk, Ltn1, LTO1, Ltv1, Luc7l, Luc7l2, Luc7l3, Lurap1, Lurap1l, Luzp1, Lxn, Ly6c1, Ly6c2, Ly6d, Ly6e, Ly6g, Ly6g2, Ly6g5b, Ly6g6c,
Ly6g6d, Ly6k, Ly75, Ly9, Ly96, Lyar, Lyl1, Lyn, Lypd6, Lypd6b, Lypd8l, Lypd9, Lypla1, Lypla2, Lyplal1, Lyrm1, Lyrm2, Lyrm4, Lyrm7, Lyrm9, Lyset, Lysmd1, Lysmd2, Lysmd3, Lysmd4,
Lyst, Lyve1, Lyz2, Lyzl1, Lyzl4, Lyzl6, Lzic, Lztfl1, Lztr1, Lzts1, Lzts2, Lzts3, M1ap, M6pr, Mab21l1, Mab21l3, Macf1, Macir, Maco1, Macrod1, Macrod2, Macroh2a1, Mad1l1, Mad2l1, Mad2l1bp,
Madcam1, Madd, Maea, Maf, Maf1, Mafa, Mafb, Maff, Mafg, Mafk, Mag, Mageb3, Maged1, Maged2, Mageh1, Magi1, Magi2, Magi3, Magoh, Magohb, Maip1, Majin, Mak16, Mal, Mal2,
Mall, Malsu1, Malt1, Mamdc4, Maml1, Maml2, Maml3, Mamld1, Mamstr, Man1a, Man1a2, Man1b1, Man1c1, Man2a1, Man2a2, Man2b1, Man2b2, Man2c1, Manba, Manbal, Manea, Maneal, Manf, Mansc1, Map10,
Map1a, Map1b, Map1lc3a, Map1lc3b, Map1s, Map2, Map2k1, Map2k2, Map2k3, Map2k4, Map2k5, Map2k6, Map2k7, Map3k1, Map3k10, Map3k11, Map3k12, Map3k14, Map3k15, Map3k2, Map3k20, Map3k3, Map3k4, Map3k5, Map3k6,
Map3k7, Map3k7cl, Map3k8, Map3k9, Map4, Map4k1, Map4k2, Map4k3, Map4k4, Map4k5, Map6, Map6d1, Map7, Map7d1, Map7d2, Map9, Mapda, Mapk1, Mapk11, Mapk12, Mapk14, Mapk1ip1, Mapk1ip1l, Mapk3, Mapk4,
Mapk6, Mapk7, Mapk8, Mapk8ip2, Mapk8ip3, Mapk9, Mapkap1, Mapkapk2, Mapkapk3, Mapkapk5, Mapkbp1, Mapre1, Mapre2, Mapre3, Mapt, Marchf11, Marchf2, Marchf3, Marchf4, Marchf5, Marchf6, Marchf7, Marchf8, Marchf9, Marf1,
Mark1, Mark2, Mark3, Mark4, Mars1, Mars2, Marveld1, Marveld2, Marveld3, Maskbp3, Masp1, Mast1, Mast2, Mast3, Mast4, Mastl, Mat2a, Mat2b, Matcap1, Matk, Matn2, Matr3, Mau2, Mavs, Max,
Mb21d2, Mbd2, Mbd3, Mbd4, Mbd5, Mbd6, Mbip, Mblac1, Mblac2, Mbnl1, Mbnl2, Mbnl3, Mboat1, Mboat2, Mboat7, Mbtd1, Mbtps1, Mbtps2, Mc1r, Mc3r, Mc5r, Mcat, Mcc, Mccc1, Mccc2,
Mcee, Mcemp1, Mcf2l, Mcfd2, Mcl1, Mcm10, Mcm2, Mcm3, Mcm3ap, Mcm4, Mcm6, Mcm7, Mcm8, Mcmbp, Mcoln1, Mcoln2, Mcph1, Mcpt8, Mcrip1, Mcrs1, Mctp1, Mctp2, Mcts1, Mcts2, Mcu,
Mcub, Mcur1, Mdc1, Mdfi, Mdfic, Mdga2, Mdh1, Mdh1b, Mdh2, Mdm2, Mdm4, Mdn1, Mdp1, Me2, Me3, Mea1, Meaf6, Meak7, Mecom, Mecp2, Mecr, Med1, Med10, Med11, Med12,
Med12l, Med13, Med13l, Med14, Med15, Med16, Med17, Med18, Med19, Med20, Med21, Med22, Med24, Med25, Med26, Med27, Med28, Med29, Med30, Med31, Med4, Med6, Med7, Med8, Med9,
Mef2a, Mef2c, Mef2d, Mefv, Megf10, Megf11, Megf6, Megf8, Megf9, Mei4, Meig1, Meiob, Meiosin, Meis1, Meis2, Meis3, Melk, Meltf, Memo1, Men1, Mep1a, Mepce, Mertk, Mesd, Met,
Metap1, Metap1d, Metap2, Metrn, Metrnl, Mettl1, Mettl13, Mettl14, Mettl15, Mettl16, Mettl17, Mettl18, Mettl2, Mettl21a, Mettl22, Mettl23, Mettl25, Mettl25b, Mettl26, Mettl27, Mettl28, Mettl3, Mettl4, Mettl5, Mettl6,
Mettl8, Mettl9, Mex3a, Mex3b, Mex3c, Mex3d, Mfap1a, Mfap1b, Mfap3, Mfap3l, Mff, Mfge8, Mfhas1, Mfn1, Mfn2, Mfng, Mfsd1, Mfsd11, Mfsd12, Mfsd2a, Mfsd2b, Mfsd6, Mfsd6l, Mfsd8, Mga,
Mgam, Mgarp, Mgat1, Mgat2, Mgat3, Mgat4a, Mgat4b, Mgat5, Mgat5b, Mgl2, Mgll, Mgme1, Mgmt, Mgp, Mgrn1, Mgst1, Mgst3, Mia, Mia2, Mia3, Mib1, Mib2, Mical1, Mical2, Micall1,
Micall2, Micos10, Micos13, Micu1, Micu2, Mid1, Mid1ip1, Mid2, Mideas, Midn, Mief1, Mief2, Mien1, Mier1, Mier2, Mier3, Mif, Mif4gd, Miga1, Miga2, Miip, Milr1, Mims1, Mims2, Minar1,
Mindy1, Mindy2, Mindy3, Mindy4, Minpp1, Mios, Mipep, Mipol1, Mis12, Mis18a, Mis18bp1, Misfa, Misp3, Mitd1, Mitf, Mix23, Mixl1, Mki67, Mkks, Mkln1, Mknk1, Mknk2, Mkrn1, Mkrn2, Mkrn2os,
Mkrn3, Mks1, Mkx, Mlana, Mlec, Mlf1, Mlf2, Mlh1, Mlh3, Mlip, Mlkl, Mllt1, Mllt10, Mllt11, Mllt3, Mllt6, Mlph, Mlst8, Mlx, Mlxip, Mlxipl, Mlycd, Mmaa, Mmab, Mmachc
